Organism: Mus musculus
Source: miEAA, miRWalk GO mature

microRNAs (7):
- mmu-miR-196a-5p
- mmu-miR-362-5p
- mmu-miR-181a-5p
- mmu-miR-206-3p
- mmu-miR-31-5p
- mmu-miR-340-5p
- mmu-miR-124-3p

microRNA set: GO0071158 positive regulation of cell cycle arrest
